Organism: Homo sapiens
Source: Enrichr library Rummagene signatures
Set type: gene sets mined from supplementary tables of open-access papers
Resource: https://rummagene.com/

Labelled up (35):
TEAD2, TSR3, TBPL2, SRD5A3, TUBGCP2, UGT2B17, ZNF880, TMTC4, WNT5B, UGT2B28, TADA3, SYCE1L, VSTM2L, TYR, ZNF275, SPZ1, TIGD4, TFAP2C, TMEM171, ZNF607, ZNF488, UGT2B15, WDR88, ZNF710, UGT2B11,
YPEL4, TNS1, ZNF382, UGT2B4, UGT2B10, SYNDIG1L, ZNF395, ZC3H12D, UGT2B7, TMPRSS5

Gene set: PMC7229173-41467 2020 16199 MOESM4 ESM.xlsx-UP-Unnamed 6
Study: PMC7229173
